DMPK (DM1 protein kinase)
Homo sapiens, KEA3, mentha library

Content: binding partners from mentha

Interacting proteins (18):
ANXA7 ATN1 ATXN1 GABARAP GEMIN4 HOXA2 HSP90AA1 HSP90AB1 HSPB2 LGR4 PIN1 PLN PPP1R12A RAC1 RPS10 SMN2 TK1 UBQLN4
